Organism: Homo sapiens
Source: DisGeNET, all sources
Class: Disease or Syndrome

Score 0.3 or more (4):
- GNAT2 (G protein subunit alpha transducin 2)
- GUCA1A (guanylate cyclase activator 1A)
- PDE6C (phosphodiesterase 6C)
- CNGB3 (cyclic nucleotide gated channel subunit beta 3)

Score 0.1 to 0.3 (5):
ABCA4, CACNA1F, PRPH2, MKKS, KCNV2

Disease: Progressive cone dystrophy (without rod involvement)
UMLS: C0271092
